# macular dystrophy with or without cone dysfunction

Organism: Homo sapiens
Source: GenCC gene-disease validity submissions

Genes (1):
- SAMD7 (sterile alpha motif domain containing 7): moderate (autosomal recessive, Ambry Genetics); strong (autosomal recessive, PanelApp Australia) PMID:38272031

Identifier: MONDO:0958326
